basolateral plasma membrane
Drosophila melanogaster, Gene Ontology annotations

The region of the plasma membrane that includes the basal end and sides of the cell. Often used in reference to animal polarized epithelial membranes, where the basal membrane is the part attached to the extracellular matrix, or in plant cells, where the basal membrane is defined with respect to the zygotic axis.

Identifier: GO:0016323
Parent terms: is a plasma membrane region; part of basal plasma membrane
Aspect: cellular component
Evidence codes: EXP inferred from experiment; IBA biological aspect of ancestor; IDA direct assay; IEA electronic annotation; TAS traceable author statement

Genes annotated directly (40):
- CG5002 (uncharacterized protein): is active in, EXP (part of FBbt:00049475) PMID:40356774
- dally (division abnormally delayed): located in, IDA PMID:20412775
- ine (inebriated): located in, IDA PMID:25613130
- Atpalpha (Na pump alpha subunit): is active in, IDA PMID:15347816 | located in, IDA PMID:22417167
- put (punt): is active in, IDA PMID:35594316 | located in, IEA
- ogre (optic ganglion reduced): located in, IDA PMID:19038051; IEA
- yrt (yurt): is active in, IBA | located in, IDA PMID:16950127
- pyd (polychaetoid): located in, IDA PMID:18423436
- Ca-alpha1D (Ca[2+]-channel protein alpha[[1]] subunit D): located in, IDA PMID:11208535; IEA
- Mipp1 (Multiple inositol polyphosphate phosphatase 1): located in, EXP PMID:26628373; IEA
- Oatp30B (Organic anion transporting polypeptide 30B): is active in, IDA PMID:15347816; IBA
- Zip42C.1 (Zinc/iron regulated transporter-related protein 42C.1): located in, IDA PMID:23322169
- Zip88E (Zinc/iron regulated transporter-related protein 88E): located in, IDA PMID:23322169
- Eglp4 (Entomoglyceroporin 4): is active in, IBA | located in, IDA PMID:31907321
- Drip (drip): is active in, IBA | located in, IDA PMID:31907321
- ZnT63C (Zinc transporter 63C): located in, IDA PMID:22693027; IDA PMID:23322169
- alpha-Spec (alpha Spectrin): located in, IDA PMID:19672952
- Sln (Silnoon): located in, IDA PMID:18838551
- CapaR (Capability receptor): located in, IDA PMID:22253819
- cac (cacophony): located in, IDA PMID:11208535; IEA
- Zip42C.2 (Zinc/iron regulated transporter-related protein 42C.2): located in, IDA PMID:23322169
- Oatp58Db (Organic anion transporting polypeptide 58Db): is active in, IDA PMID:15347816; IBA
- scrib (scribble): is active in, IBA | located in, TAS PMID:14644201; IDA PMID:14681682; IDA PMID:15302858
- Eglp2 (Entomoglyceroporin 2): is active in, IBA | located in, IDA PMID:31907321
- Prip (prip): is active in, IBA | located in, IDA PMID:31907321
- Lkr (Leucokinin receptor): located in, IDA PMID:12163486
- Nrt (Neurotactin): located in, IDA PMID:15302858
- ZnT33D (Zinc transporter 33D): located in, IDA PMID:23322169
- Zip99C (Zinc/iron regulated transporter-related protein 99C): located in, IDA PMID:23322169; IEA
- cv-c (crossveinless c): located in, IDA PMID:17021037
- Oatp58Dc (Organic anion transporting polypeptide 58Dc): is active in, IDA PMID:15347816; IBA
- par-1 (par-1): located in, IDA PMID:10830165; IDA PMID:11231123
- salt (salty dog): located in, IDA PMID:19018044
- Zasp52 (Z band alternatively spliced PDZ-motif protein 52): located in, IDA PMID:24846727
- Mcr (Macroglobulin complement-related): located in, IDA PMID:24496625
- dlg1 (discs large 1): located in, TAS PMID:14644201; EXP PMID:24768049; IEA
- Zip71B (Zinc/iron regulated transporter-related protein 71B): located in, IDA PMID:28196538
- ZnT86D (Zinc transporter 86D): located in, IDA PMID:23322169
- ZnT77C (Zinc transporter 77C): located in, IDA PMID:23322169
- foi (fear-of-intimacy): located in, IDA PMID:23322169

Genes annotated directly: located in, IEA (5):
Indy Inx2 MFS9 Ndae1 veli

Genes annotated directly: is active in, IBA (8):
CD98hc Eglp1 Eglp3 Mtp Oatp26F Oatp33Eb Oatp58Da Oatp74D
